microRNA set: ISG20L2
Species: Homo sapiens
Database: miEAA, NPInter mature

microRNAs (39):
- hsa-miR-103a-2-5p
- hsa-miR-106a-3p
- hsa-miR-106b-3p
- hsa-miR-10a-3p
- hsa-miR-10b-3p
- hsa-miR-1225-3p
- hsa-miR-129-5p
- hsa-miR-1302
- hsa-miR-15b-5p
- hsa-miR-16-1-3p
- hsa-miR-1913
- hsa-miR-195-3p
- hsa-miR-20b-3p
- hsa-miR-296-3p
- hsa-miR-299-3p
- hsa-miR-29a-3p
- hsa-miR-29b-2-5p
- hsa-miR-29c-3p
- hsa-miR-324-3p
- hsa-miR-338-3p
- hsa-miR-34b-3p
- hsa-miR-376c-3p
- hsa-miR-424-5p
- hsa-miR-4292
- hsa-miR-4298
- hsa-miR-449c-3p
- hsa-miR-497-3p
- hsa-miR-503-3p
- hsa-miR-519d-3p
- hsa-miR-526b-3p
- hsa-miR-548c-3p
- hsa-miR-548m
- hsa-miR-590-3p
- hsa-miR-7-2-3p
- hsa-miR-767-3p
- hsa-miR-874-3p
- hsa-miR-877-3p
- hsa-miR-92a-1-5p
- hsa-miR-93-3p
